CD8 T cells, Epithelium
Mus musculus, singleCellBase

Papers: Aging-Associated Alterations in Mammary Epithelia and Stroma Revealed by Single-Cell RNA Sequencing
Tissue: Epithelium

Markers, PMID 33378681 (2):
Cd8b1 Cd8a
